# M1 macrophage, Pancreas, Pancreatic Cancer

Organism: Homo sapiens
Source: CellMarker 2.0
Tissue: Pancreas
Condition: Pancreatic Cancer

Marker genes (2):
- IRF1 (interferon regulatory factor 1): review (PMID 33653818)
- CD86 (CD86 molecule): review (PMID 33653818)

Cell Ontology: CL:0000863
Papers: Refining the Molecular Framework for Pancreatic Cancer with Single-cell and Spatial Technologies. Clinical cancer research : an official journal of the American Association for 2021 (PMID 33653818)
